Organism: Homo sapiens
Source: Enrichr library Orphanet Augmented 2021
Set type: genes associated with a disease
Resource: http://www.orphadata.org/

Genes (101):
CEACAM3 KLHL40 MROH5 FITM1 HJV NRAP P2RY2 SNAI3 YIPF7 PLB1 MUSTN1 ACTA1 RPL7P3 CATSPER4 SMTNL2 MYL2 FGF6 CASQ1 ASB12 ASB10 FHL3 ART1 RAPSN RTP2 RYR1
PYGM CACNA1S IDO1 MYF6 SLC16A5 TNNI2 ZDHHC19 MYOZ1 BCAP31P2 CA3 MYOD1 XIRP2 MPO FAM131B CYP2S1 PADI2 PRSS45P COX6A2 DHRS7C MYL11 MYH7 ASB15 RTN2 CLEC10A GLT1D1
STAC3 TNNT3 LOXHD1 CACNG1 PRKAG3 CKM TNNC2 DPEP3 MYH2 LILRA3 MYBPC1 UNC45B MGAM NMRK2 TCAP GBX1 MYBPC2 TMOD4 COQ8A SLN TRPC2 DUSP29 CLCN1 PPP1R3A UCP3
MYH1 ATP2A1 CACNG6 MYF5 LRRC30 NFAM1 KBTBD13 MYL1 PLBD1 ACTN3 DUSP13B PAK1 PRSS42P UPK3A MYOG TNNI1 PGAM2 SCN4A SMTNL1 CHST13 SLAMF6P1 LMOD2 RILP AMPD1 PPDPFL
HK3

Gene list: Thomsen and Becker disease ORPHA:614
